Gene list: HP_ABNORMAL_EXTERNAL_EAR_CARTILAGE_MORPHOLOGY
Species: Homo sapiens
Database: MSigDB 2026.2.Hs, Human Phenotype Ontology
Description: Abnormal external ear cartilage morphology. An abnormality of a cartilage of external ear. []
Exact source: HP:3000022

Members (14):
CACHD1, DHX30, EDN1, FGFR2, FGFR3, GNAI3, HS2ST1, KDM2B, NSD2, PLCB4, STEEP1, TCTN3, TWIST1, ZNF462
